Organism: Homo sapiens
Source: Enrichr library Rummagene kinases
Set type: gene sets mined from supplementary tables of open-access papers
Resource: https://rummagene.com/

Genes (192):
A2M, ABCA6, ABRA, ACTA2, ADAM12, ADAM23, ADAMTS6, ADH1A, ADH1B, ADH1C, ADRB1, ANGPT1, ANKRD6, ANKS1B, APOD, AQP7, AQP7B, AQP7P3, ARHGAP22, B3GAT2, B3GNT7, BMP7, C1R, C3, C7,
CA1, CACNB2, CADPS2, CCBE1, CCDC13, CCL2, CDCA2, CEP85L, CFD, CHDH, CHL1, CHRDL2, CHST9, CLEC2D, CNTN1, CNTN5, CNTNAP3, CNTNAP3B, CNTNAP3C, COL6A1, COL6A2, CORIN, CXCL13, DCN, DHRS7C,
DISC1, DNAH11, DNAH3, EDA, EFEMP1, EGF, EML1, EMP3, ENOX1, EPHB1, EPSTI1, FAM81A, FBLN2, FBN2, FER1L6, FGF12, FSD2, FYB2, G0S2, GALNTL6, GAS2, GMEB1, GMNC, GRIK1, GRIP1,
GRK5, GRM8, GRXCR2, H4C1, H4C11, H4C12, H4C13, H4C14, H4C15, H4C16, H4C2, H4C3, H4C4, H4C5, H4C6, H4C8, H4C9, HEATR5B, HTR4, IDH2, IFI27, IFI27L1, IFI27L2, IFITM2, IFITM3,
IL1RAPL1, IL1RAPL2, ITGA3, ITPRID1, KAZN, KCNV2, KIF26B, KY, LPCAT4, LRP1, LRP4, LRRC14B, LRRTM4, MAP3K14, MARCHF11, MBOAT1, MEI4, MEIS1, MGST1, MID1IP1, MPPED2, MTA1, MTSS1, MYL6, NALF1,
NCALD, NFE2L3, NFXL1, NHS, NIPAL1, NIPSNAP3A, NIPSNAP3B, NR4A1, NR4A2, NR4A3, NRP1, NUDT4, OPCML, PDE1C, PDE7B, PHACTR3, PITPNM2, PKP4, PLA2G2A, PLA2R1, PLCB3, POFUT3, PPARGC1B, PPP1R12B, PPP1R1C,
PRELID2, PZP, QRFPR, RAB11A, RAB3C, RASSF3, RBFOX1, REV1, RGS6, RNF122, RNF157, RNF212B, ROBO1, RSU1, SACK1B, SCPEP1, SELENBP1, SEMA3A, SH3RF2, SLC29A1, SLC35F1, SLC36A2, SLC38A4, SLIT2, SOX5,
SPHKAP, STAT3, STRIP2, TBX20, TECR, TESC, TLL2, TLN2, TMEM65, TOX, TPM2, TRPC4, ZMAT4, ZNF385B, ZNF521, ZNF607, ZPBP

Set: PMC9528698-NIHMS1835045-supplement-Supp Table 12 9.Xlsx-Control TTN-Gene TTN
Study: PMC9528698
